Set: Fibroblast Esophagus Human
Species: Homo sapiens
Database: Enrichr library CellMarker 2024
Set type: marker genes of a cell type
Resource: http://bio-bigdata.hrbmu.edu.cn/CellMarker/

Genes (13):
- THY1 (Thy-1 cell surface antigen)
- COL6A1 (collagen type VI alpha 1 chain)
- TAGLN (transgelin)
- VIM (vimentin)
- COL1A2 (collagen type I alpha 2 chain)
- FN1 (fibronectin 1)
- COL3A1 (collagen type III alpha 1 chain)
- SERPINE1 (serpin family E member 1)
- CCN2 (cellular communication network factor 2)
- PLN (phospholamban)
- COL1A1 (collagen type I alpha 1 chain)
- DCN (decorin)
- WNT2B (Wnt family member 2B)
